# BHLHE40 A549 HG19

Organism: Homo sapiens
Source: ChEA3, ENCODE ChIP-seq library
Content: genes bound by the factor in one ENCODE ChIP-seq experiment

Putative targets (1843):
AAGAB, AATF, ABCA15P, ABCA17P, ABCA3, ABCA5, ABCB6, ABCC3, ABCC4, ABHD5, ACAD9, ACBD4, ACBD6, ACCS, ACO2, ACOX1, ACSL3, ACVR1B, ADAM10, ADAMTS6, ADAT2, ADGRF4, ADGRG6, ADGRV1, ADIPOR2,
ADM, ADRB2, ADSL, AEN, AFF4, AFG1L, AFG3L2, AGFG2, AGGF1, AGO3, AGTPBP1, AHCYL2, AIDA, AIFM2, AIG1, AIMP2, AKAP10, AKIRIN1, AKR1E2, AKT1S1, AKT2, ALDH1A3, ALDH3A2, ALDH4A1, ALDH6A1,
ALG1, ALG3, ALG5, ALX1, AMDHD2, AMER1, AMZ2P1, ANAPC13, ANAPC2, ANAPC4, ANKHD1, ANKHD1-EIF4EBP3, ANKMY2, ANKRD12, ANKRD13A, ANKRD16, ANKRD18A, ANKRD27, ANKRD37, ANKRD50, ANO6, ANP32E, ANPEP, ANTKMT, ANXA4,
AP1AR, AP2A2, AP3M2, AP3S1, AP4B1, AP4M1, AP5Z1, APBB3, APEX1, APOM, AQP11, ARAF, ARFGEF2, ARG2, ARGLU1, ARHGAP12, ARHGDIA, ARHGEF2, ARL2, ARL2-SNX15, ARL4A, ARL5B, ARL6IP6, ARMC6, ARPC4,
ARPC4-TTLL3, ARRB2, ARRDC2, ARRDC3, ARRDC4, ARSK, ASB6, ASB9, ASH1L, ASNS, ASPSCR1, ATF6, ATF6B, ATF7, ATF7IP, ATG12, ATG16L1, ATG16L2, ATG2A, ATG3, ATG7, ATL1, ATL2, ATOH7, ATOSB,
ATP5F1D, ATP5MF, ATP5MF-PTCD1, ATP5PD, ATP6AP1, ATP6V0C, ATP6V0D1, ATP6V1A, ATP6V1B2, ATP6V1C1, ATP6V1D, ATP6V1H, ATP7A, ATP8A1, ATPSCKMT, ATXN1L, ATXN2, ATXN2L, AURKA, AVPI1, AXIN2, B3GALNT2, B9D1, BAG2, BAX,
BCAS3, BCCIP, BCKDHA, BCL2L11, BCL2L12, BCL6, BCLAF1, BCOR, BEX3, BFAR, BHLHE41, BIRC6, BLOC1S1, BLOC1S3, BLVRB, BNIP1, BNIP3, BOD1, BPTF, BRAT1, BRIX1, BROX, BTD, BUB1B, BUD23,
BZW1, BZW2, C1D, C1GALT1, CA5BP1, CABIN1, CAHM, CALM3, CAMK2D, CAMKMT, CAMLG, CAMSAP2, CAMTA1, CANX, CAPN7, CAPNS1, CASC2, CASC3, CASKIN2, CASP9, CATSPERD, CBX2, CBX5, CBY1, CC2D1B,
CCAR1, CCDC107, CCDC126, CCDC24, CCDC43, CCDC85B, CCDC85C, CCDC86, CCDC88A, CCDC9, CCNB2, CCNL2, CCNT2, CCNYL1, CCT4, CCT5, CCT6A, CD164, CD2BP2, CD302, CD55, CDC42EP3, CDC42EP4, CDC50A, CDC73,
CDCA7, CDCA7L, CDH15, CDIPT, CDK10, CDK16, CDK20, CDK4, CDK5RAP3, CDK6, CDKL5, CDKN1B, CDON, CDV3, CEBPB, CELF6, CELSR3, CENPE, CENPM, CENPP, CENPS, CENPS-CORT, CEP41, CEP63, CFDP1,
CFL2, CGN, CHCHD1, CHCHD6, CHD9, CHDH, CHEK1, CHIC1, CHKA, CHMP3, CHMP4A, CHRAC1, CHRM1, CHST11, CHTF8, CIAO1, CIPC, CISD1, CISD2, CISD3, CITED2, CKAP5, CLCF1, CLCN6, CLCN7,
CLDN3, CLN3, CLN6, CLP1, CLTC, CLUH, CMC1, CMC4, CMTR2, CNIH1, CNKSR3, CNNM1, CNOT10, CNOT12, CNOT3, CNOT4, CNOT6, CNOT9, CNPY2, CNPY3, COA4, COA7, COG5, COL6A4P1, COMMD6,
COMMD8, COMTD1, COPS4, COPS5, COPS7A, COPS7B, COQ10B, COQ8A, CORO1B, COX20, COX5A, COX7A2, COXFA4, COXFA4L2, CPE, CPEB1, CPEB2, CPNE8, CPSF2, CREM, CRIM1, CRLF3, CRX, CRY1, CRY2,
CSNK2A1, CSRP1, CSTF1, CTCF, CTDSP2, CTIF, CTSA, CTSF, CTTN, CUL2, CUTA, CWC27, CXCL2, CYB561, CYB5D1, CYB5R5, CYCS, CYP51A1, CYRIB, CYTH3, D2HGDH, DACT3, DAP3, DAZAP1, DBF4,
DBP, DCBLD2, DCK, DCLRE1B, DCTN4, DCUN1D3, DCXR, DDIT4, DDN, DDX10, DDX18, DDX20, DDX39A, DDX3X, DDX51, DDX54, DDX59, DEDD2, DENND2C, DENND4B, DENND6A, DENR, DERL3, DESI1, DET1,
DFFA, DGAT2, DGKH, DHDDS, DHODH, DHPS, DHRS13, DHX34, DHX40, DIAPH1, DISP3, DLST, DLX2, DLX4, DMTF1, DMXL2, DNAAF1, DNAAF10, DNAAF2, DNAAF5, DNAJB5, DNAJB9, DNAJC13, DNAJC16, DNAJC21,
DNAJC28, DNAJC3, DNAJC30, DNAJC8, DNLZ, DNM2, DNMT1, DOCK5, DOHH, DOLK, DOT1L, DPM1, DPP7, DPP9, DPY19L2, DPY19L3, DRC10, DRC8, DTD1, DTNB, DTWD2, DTX4, DUS4L, DUSP1, DUSP10,
DUSP28, DUSP3, DUSP4, DUT, DVL2, DYM, DYNC1LI1, DYNC2I1, DYNC2I2, DYRK1B, E2F4, E2F6, EBAG9, EBP, EBPL, ECE2, ECH1, EDN1, EEA1, EED, EEF1D, EEF2K, EFCAB10, EGLN2, EGR1,
EI24, EID3, EIF2AK3, EIF2B1, EIF2B3, EIF2S1, EIF2S3, EIF3A, EIF3B, EIF3D, EIF3E, EIF3H, EIF3K, EIF4A1, EIF4A3, EIF4B, EIF4E2, EIF4G1, EIF4H, EIF5A2, ELP2, EMC2, EMD, EME2, EN1,
ENO1-AS1, ENOPH1, ENTPD5, EPB41L4A-AS1, EPB41L4B, EPM2A, EPM2AIP1, EPN1, EPRS1, ERI1, ERLIN1, ERLIN2, ERO1A, ERP29, ESD, ESF1, ESYT1, ETS2, EWSR1, EXOC1, EXOSC5, EXTL2, EZH1, FAF1, FAM110A,
FAM111B, FAM131C, FAM156A, FAM168B, FAM184B, FAM185A, FAM201A, FAM3C, FAM43A, FAM50B, FAM53B, FAM53C, FAM76A, FAM86C1P, FANCB, FANCI, FASTKD4, FAU, FBH1, FBXO30, FBXO31, FBXO33, FCHSD2, FDX2, FGD6,
FGF8, FGFBP3, FITM2, FKBP15, FKBP2, FLAD1, FLCN, FLYWCH2, FMNL3, FN3KRP, FNIP1, FOS, FOSL1, FOSL2, FOXD1, FOXJ3, FOXM1, FOXRED2, FRA10AC1, FRAT1, FRAT2, FRMD5, FRMD6-AS1, FTL, FTSJ1,
FUBP3, FUS, FUZ, FXR2, G6PC3, GAA, GABARAP, GABRB3, GADD45G, GAK, GALNS, GALNT14, GALT, GAR1, GAS2L3, GAS5, GATD1, GBA1, GCAT, GDI2, GEMIN4, GEMIN6, GEMIN8, GEN1, GET3,
GET4, GFM1, GFM2, GFPT1, GGA2, GIGYF2, GIPC1, GLA, GLOD4, GLRX5, GLUD1, GLYR1, GM2A, GMFB, GNA13, GNAI1, GNB2, GNPDA1, GNPTG, GNS, GOLGA1, GPALPP1, GPAT4, GPATCH2, GPC6,
GPHN, GPM6B, GPN3, GPR108, GPRC5A, GPS2, GPX1, GRIK4, GRIPAP1, GRK4, GRPEL1, GRPEL2, GSTO2, GTF2A1, GTF2B, GTF2H1, GTF2H3, GTF2H5, GTF3A, GTF3C2, GUF1, GULP1, GUSB, GUSBP11, GYG1,
H2AZ1, H4C1, H4C8, HABP4, HACD1, HACD3, HACL1, HACL2, HAP1, HARS1, HARS2, HAS3, HAUS8, HDAC1, HDAC2, HDHD5-AS1, HECTD1, HELQ, HERC4, HERC5, HERC6, HERPUD1, HES1, HEXA, HEXIM1,
HEY1, HEYL, HIBADH, HIF1A, HIGD2A, HINFP, HIRIP3, HLF, HMG20A, HMGA2, HMGCL, HMGCS1, HMGXB3, HMOX2, HNRNPA1, HNRNPA1P10, HNRNPD, HNRNPDL, HNRNPH2, HNRNPL, HNRNPUL2, HNRNPUL2-BSCL2, HOMEZ, HOTAIRM1, HOXA1,
HOXA5, HOXC13, HPD, HPGD, HPRT1, HPS1, HPS3, HPS4, HPS5, HPSE, HRH1, HS1BP3, HSD11B1L, HSDL1, HSF2, HSPA2, HSPA9, HSPBAP1, HSPD1, HSPE1, HSPE1-MOB4, HSPH1, HTATIP2, HUS1, IBA57,
IER2, IFI30, IFNAR1, IFRD2, IFT38, IFT52, IFT56, IGF2BP1, IGF2R, IL17RB, IL6ST, ILF3, IMMP2L, IMMT, IMP3, IMP4, ING1, INKA2, INO80, INO80C, INO80E, INPP1, INPP5B, INSIG1, IP6K1,
IPO4, IQCH, IRF2, IRF2BP1, ISCA2, ISCU, ISG20, ISM1, ITFG2, ITPA, ITPR1, JADE2, JKAMP, JMJD6, JMY, JOSD1, KAT5, KAT7, KATNAL1, KBTBD7, KCNAB2, KCNF1, KCNH1, KCTD11, KCTD16,
KCTD2, KDM3A, KDM4C, KDM5C, KDM6B, KHK, KHSRP, KIAA0513, KIAA1958, KIDINS220, KIF18B, KIF24, KIF9, KIFC3, KLC4, KLF10, KLF11, KLF15, KLF4, KLF5, KLF6, KLF9, KLHDC3, KLHL12, KLHL18,
KMT2E, KMT2E-AS1, KMT5A, KPNA2, KPNA3, KREMEN2, LAMB1, LAMC1, LAMP1, LAMTOR1, LAPTM4A, LARP4, LARS2, LBX2, LDHA, LDHB, LEKR1, LGALSL, LIMA1, LIN28B, LIN52, LIN54, LINC00471, LINC00473, LMBR1L,
LNPK, LONP1, LPAR2, LPP, LPP-AS2, LPXN, LRCH1, LRPPRC, LRRC27, LRRC32, LRRC41, LRRC47, LRRC56, LRRC58, LRRC8B, LSG1, LSM10, LSM14B, LSS, LTBR, LTO1, LTV1, LY6K, LYPD1, LYRM1,
LYRM7, LZTFL1, M6PR, MACROD1, MACROH2A1, MADD, MALAT1, MAML3, MAP1LC3B, MAP2K7, MAP3K8, MAP4K5, MAP7D2, MAPK1, MAPK6, MAPK7, MAPKAP1, MAPKAPK5, MARCHF8, MARF1, MARS2, MARVELD1, MAT2A, MAT2B, MATR3,
MAX, MBD1, MBLAC1, MBTD1, MC1R, MCCC2, MCM2, MCM4, MCM7, MCRIP1, MCUR1, MDM4, MEA1, MEAF6, MED13L, MEGF9, MEIS1, MEN1, MEPCE, MESP1, MET, METAP1D, METTL17, METTL23, METTL25B,
METTL5, MEX3C, MEX3D, MFSD1, MGRN1, MICAL2, MICU1, MIEN1, MIMS1, MINK1, MINPP1, MIPEP, MIR1292, MIR210, MIR210HG, MIR3175, MIR3178, MIR3180-5, MIR3184, MIR3917, MIR423, MIR4519, MIR4522, MIR4651, MIR4687,
MIR4710, MIR4738, MIR4754, MIR484, MIR564, MIR638, MIRLET7I, MLF2, MLH1, MLLT1, MLST8, MMAB, MMS19, MOCS3, MOSPD2, MPDU1, MPV17, MRFAP1, MRLN, MRM3, MRPL2, MRPL23, MRPL28, MRPL37, MRPL4,
MRPL45, MRPL45P2, MRPL46, MRPL49, MRPS11, MRPS15, MRPS18C, MRPS24, MRPS27, MRPS33, MRPS34, MSH6, MTCH1, MTCH2, MTCP1, MTERF3, MTHFR, MTHFS, MTMR12, MTMR14, MTX3, MVB12A, MVD, MVK, MXD3,
MYL12A, MYL12B, MYO19, MYO9A, MYO9B, MYT1, NAA38, NAA40, NAA50, NAB2, NABP1, NAGK, NAGLU, NAGPA, NAMPT, NAP1L1, NAPA, NAT10, NCBP1, NCKAP5L, NCOA3, NDC1, NDE1, NDST2, NDUFA11,
NDUFB1, NDUFB8, NDUFC2, NDUFC2-KCTD14, NEAT1, NEMP1, NEMP2, NEURL2, NFKBIB, NFX1, NGLY1, NHLRC1, NIF3L1, NISCH, NME4, NMRAL1, NMRAL2P, NOC3L, NOC4L, NOCT, NOL8, NOP14, NOP53, NOP56, NPC2,
NPHP4, NPM1, NPM3, NPTN, NQO1, NR1D1, NR4A3, NR6A1, NRBF2, NRF1, NRG4, NRP1, NSA2, NSMCE3, NSRP1, NT5C, NTMT1, NUAK2, NUCLEOLIN, NUDCD3, NUDT13, NUDT18, NUDT2, NUDT9, NUFIP1,
NUP188, NUP42, NUP50, NUP85, NUP88, NUP93, OBI1, ODAD3, ODC1, OGA, OGFOD2, OGT, OLA1, OLMALINC, OSBP, OSBPL1A, OSBPL8, OSGEP, OSGEPL1, OSGIN1, OSGIN2, OTUB2, OXSM, OXSR1, P4HB,
PAAF1, PABIR2, PABPC1, PAFAH1B3, PAFAH2, PAICS, PAIP2, PAK1IP1, PANX1, PAQR5, PARD6B, PARK7, PARP11, PARS2, PATL1, PATZ1, PAXIP1, PC, PCBP1-AS1, PCDHAC2, PCED1A, PCOTH, PCSK7, PDCD6IP, PDE8A,
PDIA4, PDIA5, PDIK1L, PDK2, PDP1, PDP2, PDS5A, PDXP, PEAK1, PEPD, PER2, PES1, PET117, PEX3, PFDN4, PFKFB4, PFN1, PFN2, PGK1, PGM2, PGM2L1, PHB1, PHF5A, PHKA2, PHKG2,
PHLDA1, PHLPP1, PHRF1, PI4K2B, PI4KA, PIAS1, PIAS2, PIAS4, PIF1, PIGA, PIGM, PIGW, PIK3R3, PIKFYVE, PIP4K2B, PIP4K2C, PIP4P1, PIP5K1A, PIR, PITPNA, PKD1, PKNOX1, PLAUR, PLCD3, PLCG1,
PLD1, PLD3, PLD6, PLEC, PLEKHA8, PLEKHA8P1, PLEKHF1, PLEKHF2, PLIN2, PLK2, PMS2, PMVK, PNMA1, PNN, PNO1, PNPLA7, POLA2, POLD1, POLD2, POLE4, POLG, POLR1A, POLR1E, POLR1G, POLR2A,
POLR2I, POLR2L, POLR2M, POLR3C, POLR3K, POR, PPA1, PPAT, PPCS, PPFIA3, PPFIBP2, PPIA, PPIB, PPIC, PPIH, PPIL3, PPM1M, PPOX, PPP1CB, PPP1R12B, PPP1R13L, PPP1R3C, PPP2R3C, PPP3R1, PPP5C,
PPP6R1, PQBP1, PRAF2, PRCP, PRDM10, PRDM10-DT, PRDM4, PRDX5, PREPL, PRKCG, PRKCI, PRKCSH, PRKDC, PRMT3, PRMT7, PROCA1, PRORP, PRR19, PRRC2C, PRSS12, PSIP1, PSMA7, PSMB7, PSMD8, PSMD9,
PSME3, PSPH, PTBP1, PTCD2, PTCD3, PTCH1, PTDSS1, PTGES2, PTMA, PTOV1, PTP4A1, PTP4A2, PTPN23, PTRH1, PTRH2, PTTG1IP, PUF60, PUS7, PVT1, PWP2, PWWP2A, PXYLP1, PYGL, PYGO2, QDPR,
QSOX2, RAB11FIP1, RAB11FIP2, RAB11FIP5, RAB21, RAB28, RAB29, RAB2B, RAB3GAP2, RAB3IL1, RAB4A, RAB5A, RAB7A, RABAC1, RABEP1, RABGAP1, RABL3, RAD1, RAD17, RAD23A, RAD50, RAD51, RAD9A, RADIL, RAE1,
RALGDS, RALY, RAN, RANBP1, RANBP3, RAPGEF6, RARB, RASA2, RASSF3, RAVER1, RBBP4, RBBP6, RBBP7, RBM15B, RBM18, RBM19, RBM22, RBM27, RBM28, RBM4, RBP4, RBPJ, RBX1, RCBTB1, RCCD1,
RCHY1, RCOR3, RELB, RETREG2, REV1, REV3L, REXO4, RFESD, RFX3, RFX5, RGS2, RGS9BP, RHBDD1, RHBDD3, RHEBL1, RHOBTB3, RHPN1, RIF1, RILPL2, RMND1, RMND5A, RMND5B, RMRP, RNASEH1, RNASEH1-DT,
RNASEK, RNF103, RNF111, RNF115, RNF121, RNF122, RNF126, RNF13, RNF130, RNF145, RNF146, RNF187, RNF19A, RNF20, RNF214, RNF224, RNF44, RNFT2, RNH1, RNMT, RPAIN, RPF2, RPH3AL, RPIA, RPL13A,
RPL13AP5, RPL19, RPL22, RPL22L1, RPL27, RPL35, RPLP2, RPN2, RPS4Y1, RPS5, RPS6KA4, RPUSD1, RPUSD3, RRAGB, RRAGC, RRN3, RSAD1, RSBN1, RTL6, RTN3, RUSC2, S100A3, S100A6, S100PBP, SACK1G,
SAE1, SARM1, SASH1, SCAP, SCARNA2, SCML2, SEC11A, SEC14L1, SEC23IP, SEC24A, SEC24B, SEC24D, SEC63, SECISBP2, SELENOI, SELENOW, SEPHS2, SEPTIN11, SEPTIN6, SERAC1, SERPINE1, SERTAD1, SERTAD2, SERTAD3, SET,
SETDB1, SETMAR, SF3B1, SFMBT1, SFT2D2, SGMS1, SGO1, SGSH, SH2B3, SH2D4A, SHLD2, SHTN1, SIAH1, SIK3, SIL1, SIRT1, SIRT2, SIRT4, SKIC3, SLBP, SLC16A1, SLC17A5, SLC19A2, SLC20A2, SLC22A4,
SLC25A13, SLC25A15, SLC25A17, SLC25A28, SLC25A30, SLC25A32, SLC25A33, SLC25A36, SLC25A37, SLC25A38, SLC25A40, SLC25A43, SLC25A45, SLC25A46, SLC25A5, SLC25A51, SLC25A6, SLC26A11, SLC2A13, SLC30A1, SLC31A1, SLC35A4, SLC35A5, SLC35B2, SLC35E2A,
SLC35E2B, SLC35H1, SLC36A1, SLC38A7, SLC39A6, SLC3A2, SLC41A1, SLC43A1, SLC4A2, SLC60A2, SLC68A1, SLC71A1, SLC7A5, SLC7A5P1, SLC7A5P2, SLC7A6OS, SLC9A2, SLX9, SMAD2, SMARCAD1, SMARCAL1, SMC3, SMC6, SMG1, SMG8,
SMG9, SMPD1, SMTN, SMYD2, SMYD3, SNAI3-AS1, SNAP29, SNAPC1, SNHG1, SNHG10, SNHG20, SNHG4, SNHG5, SNIP1, SNORA13, SNORD25, SNORD35B, SNORD60, SNORD74, SNRNP25, SNRPC, SNRPE, SNU13, SNX13, SNX14,
SNX15, SNX2, SNX30, SOAT1, SOCS4, SOD2, SP1, SP9, SPATA17, SPATS2L, SPG21, SPIN2B, SPNS1, SPNS2, SPPL3, SPRYD4, SPTY2D1, SREK1IP1, SRFBP1, SRP54, SRRD, SRRM1, SRSF2, SRXN1, SS18,
SS18L1, SSNA1, SSR1, ST13, ST6GALNAC3, STAMBPL1, STARD7, STARD9, STAT2, STAT6, STIM1, STK10, STK35, STMN1, STOM, STT3A, STT3B, STX10, STX12, STX2, STX4, STX6, STX8, SUB1, SUGP2,
SUPT16H, SUPV3L1, SURF6, SYCP2L, SYMPK, SYN1, SYNGR4, SYNRG, SYPL1, SYT13, SYT5, SYVN1, TADA1, TADA3, TAF15, TAF1A, TAF4B, TAF8, TAF9, TARDBP, TATDN2, TBC1D13, TBC1D15, TBC1D17, TBC1D20,
TBC1D24, TBC1D5, TBCA, TBCB, TBCE, TBCEL, TBL1X, TBL1XR1, TCEAL1, TCEAL4, TCEAL8, TCFL5, TCHP, TCN2, TCP11L2, TCTN3, TDG, TEN1, TEN1-CDK3, TENT2, TENT5A, TENT5B, TET2, TEX10, TFAP4,
TFG, TFRC, TGFBI, TGFBR2, THAP2, THAP5, THAP6, THAP8, THNSL1, THOC1, THOC2, THUMPD2, TICAM1, TIGD1, TIGD5, TIGD6, TIMM17B, TLE4, TLE6, TM9SF2, TM9SF3, TM9SF4, TMED9, TMEM116, TMEM126A,
TMEM127, TMEM143, TMEM147, TMEM14B, TMEM175, TMEM185B, TMEM187, TMEM192, TMEM222, TMEM42, TMEM45A, TMEM69, TNFAIP3, TNKS2, TNPO2, TNS4, TOMM20, TOP1, TOPORS, TOX4, TP53BP2, TP53INP1, TPD52L2, TPP1, TPRA1,
TRA2B, TRAF3IP2-AS1, TRAF5, TRAF7, TRAM1, TRAM2, TRANK1, TRAPPC2L, TRAPPC6A, TRAPPC8, TRAPPC9, TRIB3, TRIM14, TRIM25, TRIM44, TRIM8, TRIOBP, TRIT1, TRMT112, TRMT2A, TRMT61A, TRPC4AP, TRPM7, TSC22D2, TSEN54,
TSKU, TSLIG1, TSLIG3C, TSPAN15, TSPAN4, TSR2, TSTD2, TTC21B, TTC28, TTLL12, TUG1, TUT7, TXN, TXNIP, TXNL1, TYSND1, U2SURP, UAP1L1, UBA1, UBA52, UBAP2, UBAP2L, UBE2A, UBE2B, UBE2D3,
UBE2D4, UBE2E1, UBE2F, UBE2F-SCLY, UBE2N, UBE2Q1, UBE2Q2, UBE2R2, UBE2S, UBE2V2, UBE3C, UBN1, UBP1, UBQLN1, UBTD1, UCHL1, UCHL3, UCKL1, UFD1, UFSP2, UIMC1, ULK3, ULK4, UNC13B, UNK,
UQCRC2, UQCRH, UQCRQ, URGCP, UROS, USP13, USP15, USP2, USP20, USP24, USP25, USP28, USP31, USP32, USP36, USP37, USP4, USP49, USP6NL, UTP11, UTP18, UTP20, UTP4, UVRAG, UVSSA,
VAC14, VEZT, VGF, VHL, VKORC1, VMA22, VMP1, VPS11, VPS13C, VPS16, VPS26A, VPS26C, VPS37C, WASF2, WASHC2A, WASHC2C, WASHC2EP, WASHC4, WASL, WDHD1, WDR17, WDR41, WDR5, WDR54, WDR6,
WDR89, WDSUB1, WRAP53, WSB1, WWP2, XPNPEP3, XPO1, XPO6, XRCC6, XRN2, XYLB, YAF2, YAP1, YBX1, YEATS2, YIF1B, YIPF5, YIPF6, YPEL1, YPEL5, YTHDC1, YTHDF1, YWHAE, YWHAQ, YY1AP1,
ZBTB10, ZBTB21, ZBTB25, ZBTB37, ZBTB4, ZBTB40, ZBTB44, ZBTB7B, ZC3H10, ZC3H11A, ZC3H12D, ZC3H15, ZC3H18, ZC3H8, ZCCHC10, ZDHHC13, ZDHHC2, ZDHHC23, ZDHHC4, ZDHHC5, ZEB2, ZER1, ZFAND3, ZFAND4, ZFAS1,
ZFAT, ZFHX3, ZFP36L2, ZFYVE26, ZFYVE9, ZMYND12, ZNF17, ZNF174, ZNF239, ZNF248, ZNF260, ZNF263, ZNF280D, ZNF292, ZNF296, ZNF300, ZNF324B, ZNF33B, ZNF367, ZNF394, ZNF497, ZNF507, ZNF512, ZNF513, ZNF526,
ZNF574, ZNF664, ZNF669, ZNF696, ZNF706, ZNF767P, ZNF782, ZNF787, ZNF789, ZNF814, ZNFX1, ZNHIT2, ZNHIT6, ZNRF2, ZSCAN32, ZSCAN9, ZXDC, ZYG11A
